NEUROG1
Homo sapiens, miEAA, miRTarBase mature

microRNAs (4):
hsa-miR-335-5p, hsa-miR-155-5p, hsa-let-7i-5p, hsa-miR-9-3p
